FEV (FEV transcription factor, ETS family member)
Homo sapiens, ChEA3 tissue library, hematopoietic

Content: genes co-expressed with the factor in samples of this tissue

Co-expressed genes (300):
TH, TRIM67, MAB21L1, CHGA, CNTFR, PHF21B, TFAP2B, PRPH, SHC3, NEFL, MARCHF11, PHYHIPL, HRH3, CDK5R2, STMN2, TAGLN3, TLX2, SLC18A3, INA, PHOX2A, FAM163B, VGF, NSG2, CH17-140K24.5, MYCN,
HMX1, L1CAM, CPLX2, SCRT2, NMNAT2, CELF3, ADAMTS19, SNAP91, NRCAM, IGSF9B, FABP6, HAND2, RGS5, NEFM, NACAD, DDC, GNAO1, PCDHA8, PHOX2B, MAB21L2, DQX1, SRRM3, GRIA2, VIP, ELAVL4,
SCG2, CACNG7, RIMS4, SYN2, MAP2, TBX3, PLPPR5, UNC5B, NKAIN1, FAM167A, TUB, CHST8, TPBGL, HOXD9, PCDHB6, FAIM2, INSM2, LGR5, NYAP1, XKR7, AC009336.19, MEX3A, ST8SIA2, SLITRK6, HOXC8,
FAM43B, PCDHB4, HOXC5, GAP43, LRRC4B, PCDHA11, SCGN, SNAP25, DPYSL4, CEND1, PDZD4, CLVS2, KCNC1, HOXD4, GRIN1, RTL5, KIF5C, CNTN2, ADAMTS9, SCRT1, TBX2, KCNJ8, RIMBP2, SYNPO2, DOK4,
SLC6A15, PRSS12, ATP1A3, KIF21A, TMEM198, PCDHA12, SFRP1, GAL3ST3, CHRM2, HOXC4, RBFOX2, JPH4, AC009014.3, CALB2, PRKCSH, ODAM, ANK2, INSRR, PDIA2, GPR50, UCHL1, RP11-656G20.1, KIF26B, CHRNB2, RBMY2QP,
ACTL6B, SPTBN2, B4GALNT1, ASCL1, FAM222A, OLFM2, TUBB2B, MTUS1, CRMP1, TCEAL7, RP11-415I12.2, OR8H1, KLHL13, GPRIN1, EML5, OR8I1P, ADAM23, C14orf132, CRABP2, CBLN1, MLLT11, PTGER1, VAX2, PLPPR4, TWIST1,
CDH24, PCDHA2, PFN2, IGFBPL1, SCG5, LRRTM1, DPT, RNF112, CCND1, HOXD8, HR, ELAVL3, PTN, TMEM151B, UNC5C, PCDHAC2, NES, HCN2, OR5AO1P, MAP1B, MACROH2A2, POPDC3, B4GALNT4, HPGD, PCDHB10,
UNC5A, TBX20, CACNG4, BHLHE22, GATA3, RAI2, RP11-88E18.1, TRIO, RET, XPR1, ARHGEF25, CNTN1, KIAA0408, ATP2B3, CAMKV, KCNQ2, HOXD3, RASL11B, SEZ6L2, MARK1, COL22A1, SYT4, DBN1, ABCA3, PRSS3,
DCX, CAMSAP2, RP11-746P2.3, ISL1, GAL, DGKI, BCHE, RTN1, CSRNP3, CTXN1, SCARF2, PCDHGC4, GULP1, DCHS1, ABCD2, DKK1, PTPRN, TRIL, NCS1, CPE, PCDHGC3, ZNF536, FAM131C, NCAM1, RP3-403A15.5,
RAVER1, RP11-359E7.3, NTRK1, PCDHA14, ROR2, LHB, SMARCA4, DAB2IP, ARVCF, C1QL4, KIF26A, PTMS, NPY2R, KIF3C, GREM1, TUBB3, TCAF1, RAB3A, MSANTD3-TMEFF1, GDAP1L1, TEAD1, ADGRL1, KRTAP5-2, CEP44, MTCL3,
RP11-834C11.12, POLRMTP1, RP11-703I16.2, MTRF1LP2, TAFA5, EDNRA, SLC4A2, VANGL2, SMAD9, IL13RA2, GOLGA2P7, CCDC3, NEO1, EEF1A2, RGS4, CARM1, IGFBP5, FAM163A, HEY1, WI2-2221J1.1, SYN1, FERMT2, SCG3, CHRNA3, SOHLH1,
CCDC89, NSMF, NRAS, STOX2, ALCAM, ESRRG, FDCSP, MXRA7, TOMM20, TMEM108, PCDHA1, HPCAL4, BSN, RP11-178C3.8, HSPA12A, KCTD16, RBP1, TRAM1L1, GABRQ, GALNT13, OGDHL, OR2H2, MAP6, CKB, GFRA2
